Organism: Homo sapiens
Source: Harmonizome dataset GAD Gene-Disease Associations
Set type: disease
Association: gene-disease associations curated from genetic association studies
Measurement: genetic association by data aggregation from genome-wide association and other genetic association studies

Genes (14):
- KIR2DL1 (killer cell immunoglobulin like receptor, two Ig domains and long cytoplasmic tail 1)
- KIR2DL2 (killer cell immunoglobulin like receptor, two Ig domains and long cytoplasmic tail 2)
- KIR2DL3 (killer cell immunoglobulin like receptor, two Ig domains and long cytoplasmic tail 3)
- KIR2DL4 (killer cell immunoglobulin like receptor, two Ig domains and long cytoplasmic tail 4)
- KIR2DL5A (killer cell immunoglobulin like receptor, two Ig domains and long cytoplasmic tail 5A)
- KIR2DP1 (killer cell immunoglobulin like receptor, two Ig domains pseudogene 1)
- KIR2DS1 (killer cell immunoglobulin like receptor, two Ig domains and short cytoplasmic tail 1)
- KIR2DS2 (killer cell immunoglobulin like receptor, two Ig domains and short cytoplasmic tail 2)
- KIR2DS3 (killer cell immunoglobulin like receptor, two Ig domains and short cytoplasmic tail 3)
- KIR2DS4 (killer cell immunoglobulin like receptor, two Ig domains and short cytoplasmic tail 4 (gene/pseudogene))
- KIR3DL1 (killer cell immunoglobulin like receptor, three Ig domains and long cytoplasmic tail 1)
- KIR3DL2 (killer cell immunoglobulin like receptor, three Ig domains and long cytoplasmic tail 2)
- KIR3DL3 (killer cell immunoglobulin like receptor, three Ig domains and long cytoplasmic tail 3)
- KIR3DS1 (killer cell immunoglobulin like receptor, three Ig domains and short cytoplasmic tail 1)

Set: osteoarthritis; spondylitis, ankylosing
disease cluster belonging to disease group metabolic (Genetic Association Database)
